regulation of eclosion
Drosophila melanogaster, Gene Ontology annotations

Any process that modulates the frequency, rate or extent of the emergence of an insect from a pupa-case or of a larva from an egg.

Identifier: GO:0007563
Parent terms: is a regulation of multicellular organismal development
Regulates: regulates eclosion
Child terms with annotated genes: negative regulation of eclosion (1); positive regulation of eclosion (3)
Aspect: biological process
Evidence codes: IMP mutant phenotype; ISS sequence or structural similarity

Genes annotated directly (2):
- Eh (Eclosion hormone): involved in, ISS PMID:8344291
- Chi (Chip): involved in, IMP PMID:18784295

Further genes annotated to more specific terms (4):
- lark (lark)
- mir-8 (mir-8 stem loop)
- Usp2 (Ubiquitin specific protease 2)
- Zyx (Zyxin)
